Organism: Homo sapiens
Source: DSigDB
Evidence: ChEMBL activity

Targets (1):
- NFE2L2 (NFE2 like bZIP transcription factor 2): Potency 461.1 nM

Compound: GNF-Pf-4325
